noma
Homo sapiens, Harmonizome dataset DISEASES Text-mining Gene-Disease Association Evidence Scores

Set type: disease
Association: gene-disease associations from automated text-mining of biomedical literature
Measurement: association by text-mining

Genes (11):
- NME1 (NME/NM23 nucleoside diphosphate kinase 1)
- GNRH1 (gonadotropin releasing hormone 1)
- AR (androgen receptor)
- TNFRSF1A (TNF receptor superfamily member 1A)
- TRH (thyrotropin releasing hormone)
- PRL (prolactin)
- FGF2 (fibroblast growth factor 2)
- MPO (myeloperoxidase)
- PGR (progesterone receptor)
- FTH1 (ferritin heavy chain 1)
- FTL (ferritin light chain)
